intraciliary transport particle B
Canis lupus familiaris, Gene Ontology annotations

The larger subcomplex of the intraciliary transport particle; characterized complexes have molecular weights around 550 kDa.

Identifier: GO:0030992
Synonyms: intraflagellar transport complex B; intraflagellar transport particle B
Parent terms: is a protein-containing complex; part of intraciliary transport particle
Aspect: cellular component
Evidence codes: IBA biological aspect of ancestor; IEA electronic annotation

Genes annotated directly (4):
- UBXN10 (UBX domain protein 10): colocalizes with, IEA
- IFT25 (intraflagellar transport 25): part of, IEA; IBA
- IFT81 (intraflagellar transport 81): part of, IEA; IBA
- IFT74 (intraflagellar transport 74): part of, IEA; IBA

Genes annotated directly: part of, IBA; IEA (8):
- IFT172 (intraflagellar transport 172)
- IFT54 (intraflagellar transport 54)
- TTC30A (tetratricopeptide repeat domain 30A)
- IFT46 (intraflagellar transport 46)
- IFT56 (intraflagellar transport 56)
- IFT38 (intraflagellar transport 38)
- IFT57 (intraflagellar transport 57)
- IFT27 (intraflagellar transport 27)

Genes annotated directly: part of, IEA (5):
- IFT88 (intraflagellar transport 88)
- IFT52 (intraflagellar transport 52)
- IFT22 (intraflagellar transport 22)
- IFT20 (intraflagellar transport 20)
- IFT80 (intraflagellar transport 80)

Shown not to apply (1):
- TRIM59 (tripartite motif containing 59): part of, IBA
